microRNA set: regulation of mitochondrial ATP synthesis coupled proton transport (GO:1905706)
Species: Homo sapiens
Database: miEAA, GO Annotations indirect mature

microRNAs (26):
hsa-miR-623, hsa-miR-3144-5p, hsa-miR-6756-3p, hsa-miR-5189-3p, hsa-miR-30d-3p, hsa-miR-4446-5p, hsa-miR-29b-2-5p, hsa-miR-3127-3p, hsa-miR-32-5p, hsa-miR-204-5p, hsa-miR-18a-5p, hsa-miR-6752-3p, hsa-miR-92b-3p, hsa-miR-6832-3p, hsa-miR-211-5p, hsa-miR-7113-3p, hsa-miR-6810-5p, hsa-miR-30e-3p, hsa-miR-4755-5p, hsa-miR-6727-3p, hsa-miR-3191-3p, hsa-miR-92a-3p, hsa-miR-4652-5p, hsa-miR-4722-3p, hsa-miR-30a-3p,
hsa-miR-5006-3p
